Organism: Homo sapiens
Source: Alliance of Genome Resources disease annotations
Evidence codes: IAGP association of genotype and phenotype

Associated genes (1):
- FOXP1 (forkhead box P1): implicated, IAGP

Disease: intellectual disability-severe speech delay-mild dysmorphism syndrome
A syndromic intellectual disability characterized by global developmental delay with moderate to severe speech delay, dysmorphic craniofacial features, and gross motor skill delays that particularly affects expressive speech that has material basis in heterozygous mutation in the FOXP1 gene on chromosome 3p13.
Identifier: DOID:0111331
Synonyms: FOXP1 haploinsufficiency; FOXP1-RELATED CONDITION; FOXP1-Related Neurodevelopmental Disorder; FOXP1 syndrome; IDDLA; intellectual developmental disorder with language impairment and with or without autistic features
Parent terms: is a autosomal dominant disease; is a syndromic intellectual disability; is a autistic disorder; is a Language Development Disorders
